# Myo1e

Organism: Mus musculus
Source: miEAA, miRTarBase mature

microRNAs (6):
- mmu-miR-3110-5p
- mmu-miR-1981-5p
- mmu-miR-1971
- mmu-miR-3470a
- mmu-miR-675-3p
- mmu-miR-5125
